# tRNA-splicing ligase complex

Organism: Sus scrofa
Source: Gene Ontology annotations
Aspect: cellular component
Evidence codes: IBA biological aspect of ancestor; IEA electronic annotation; ISS sequence or structural similarity

A protein complex that catalyzes the ligation of cleaved pre-tRNAs by directly joining spliced tRNA halves to mature-sized tRNAs by incorporating the precursor-derived splice junction phosphate into the mature tRNA as a canonical 3',5'-phosphodiester.

Genes annotated directly (7):
- C2orf49: part of, IEA
- RTCB (RNA 2',3'-cyclic phosphate and 5'-OH ligase): part of, IEA; IBA; ISS
- RTRAF (RNA transcription, translation and transport factor): part of, IEA
- TSLIG1 (tRNA splicing ligase complex subunit 1): part of, IBA; IEA
- TSLIG3A (tRNA splicing ligase complex subunit 3A): part of, IBA
- TSLIG3B (tRNA splicing ligase complex subunit 3B): part of, IBA; IEA
- TSLIG3C (tRNA splicing ligase complex subunit 3C): part of, IBA

Identifier: GO:0072669
Synonyms: tRNA splicing ligase complex
Parent terms: is a intracellular protein-containing complex; is a catalytic complex
